PCLO (Homo sapiens): relations recorded in curated interaction databases

PCLO interacts with AGR2 (BioGRID) [PMID 30575818]; ATF2 (BIND) [PMID 15546613]; CEP72 (BioGRID) [PMID 23443559]; CIT (BioGRID) [PMID 31586073]; CTBP1 (IntAct) [PMID 35016035]; DPPA4 (BioGRID) [PMID 26687479]; E2F1 (BIND) [PMID 11799067]; E2F3 (IntAct) [PMID 22157815]; E2F4 (BIND) [PMID 11799067, 15525513, 15782160]; ERC2 (BioGRID) [PMID 14734538]; ESR2 (BioGRID) [PMID 29509190]; EWSR1 (BioGRID) [PMID 24999758]; FBXW8 (BioGRID) [PMID 31343991]; FLI1 (BIND) [PMID 15735734]; FLOT1 (IntAct/BioGRID) [PMID 30021884]; GCM1 (BIND) [PMID 15864327]; GIT1 (BioGRID/HPRD) [PMID 12473661]; GIT2 (BioGRID) [PMID 12473661]; H1-1 (IntAct/BioGRID) [PMID 30021884]; HMGA1 (IntAct/BioGRID) [PMID 30021884]; HMGN2 (IntAct/BioGRID) [PMID 30021884]; JUN (BIND) [PMID 15546613]; KCTD10 (BioGRID) [PMID 31280863]; KIF14 (BioGRID) [PMID 31586073]; KIF20A (BioGRID) [PMID 31586073].
PCLO interacts with KIF23 (BioGRID) [PMID 31586073]; KMT2A (BIND) [PMID 15960974]; MST1R (IntAct/BioGRID) [PMID 35384245]; OBSL1 (BioGRID) [PMID 31343991]; OTC (BioGRID) [PMID 32877691]; PCAT1 (BioGRID) [PMID 31903119]; POLR2A (BIND) [PMID 15899964]; PRKN (BioGRID) [PMID 35256949]; PSMD14 (BioGRID) [PMID 30745168]; RBL2 (BIND) [PMID 15525513]; RNF123 (BioGRID) [PMID 29676528]; SEC22B (IntAct/BioGRID) [PMID 30021884]; SIM2 (BIND) [PMID 11782478]; SNCA (BioGRID) [PMID 36634849]; STAU1 (BioGRID) [PMID 30948266]; SURF1 (BioGRID) [PMID 32877691]; SUZ12 (BIND) [PMID 15225548]; TAF1 (BIND) [PMID 15899964]; TNIK (IntAct) [PMID 31413325]; UFL1 (BioGRID) [PMID 32807901]; VIRMA (BioGRID) [PMID 29507755]; WASF3 (HPRD) [PMID 14734538].